ZNF112 (zinc finger protein 112)
Homo sapiens, ChIP-Atlas target genes

Method: ChIP-seq peaks within 5 kb of the transcription start site, averaged over public experiments; at most 1,000 genes are listed

Genes ranked by mean peak score (234):
STAT6, CASC3, ZHX3, COL23A1, LOC102724652, CRYAA, RPEL1, GTPBP6, FRG2C, CLDN24, NEK7, TIMM44, TIRAP, DUX4, USP17L22, USP17L20, SHFL, TEX19, CYP4F11, CCDC200, WASF2, CD177, CDON, FCMR, MAN2B2,
FRG2, MTRNR2L1, NTN5, NPDC1, ENTPD2, VWA7, PARVB, WTIP, SEPTIN9, PXK, LYPD6B, ELOVL2, COXFA4L2, SPDYE14, SPDYE10, ARHGAP24, GALR1, RORC, EXOC3L4, C2CD4D, PLXDC1, EPB41, FEM1A, IFI44L, LINGO1,
CA5A, LGR6, MARK4, EXOC3L2, POLR2J3, TSHZ2, TLCD5, GPR137, GAGE12G, GAGE12D, WNT7B, SPAAR, SPSB1, PPARGC1A, COL6A1, TXLNB, ARSA, FSCN2, ZNF565, ZNF146, KLRK1, GAGE12J, CHP2, DDAH1, CCN1,
CATSPERG, RASD2, SPACA6, GDF5, ZNF527, ZNF566, NME2, CD209, ZNF383, NTNG2, PLEC, PARP10, PCSK1N, ZNF850, TRAF3IP2, LRFN1, PIGQ, NHLRC4, ERRFI1, OPRL1, LKAAEAR1, ZNF829, ZNF568, SLC22A7, TTYH1,
PROZ, NLGN3, GAGE7, GAGE6, GAGE5, GAGE4, GAGE12I, GAGE12F, GAGE12E, GAGE12C, GAGE12B, CABIN1, ATXN7L2, CABP1, OBSL1, INHA, KHNYN, CBLN3, RAB7B, NRSN2, MAP4, UBL7, TCEA3, PLEKHA3, BAG6,
APOM, ROBO3, BCL9, SCD5, CXCL2, YJU2, RASGRF1, ADARB1, FITM2, ARHGEF18, RNF34, KRT38, CYTH1, BBC3, SLC22A23, ZFP37, CDRT4, SOCS6, CCL20, PFN3, BTG2, BCL7A, ZNF773, LRRC74A, C3,
BRD7, SPRED1, JPH2, CT45A9, CT45A8, CT45A2, KRTAP21-2, SMAP2, SLC6A6, USP17L21, USP17L18, USP17L12, USP17L11, RABGAP1L, LIMA1, MMP15, MC5R, WSCD1, GPR85, SMG6, ASGR2, BTN2A2, ADGRG1, ZNF358, LHB,
CGB3, ZNF585B, ZNF530, SDC4, UBE2QL1, DUS4L-BCAP29, DUS4L, COG5, CEP192, MTMR12, ITPKC, COQ8B, SYT14, PLK5, CHRNA7, SOAT1, GCNT2, TNFRSF8, CHRFAM7A, NOD2, RALGDS, EPHX4, ARFGEF2, TMEM114, ITK,
UPK3BL1, ZNF260, TNFSF9, C2CD2, CCDC187, PPP1R15A, IGSF21, CADM4, SHANK3, FOXS1, HEXIM1, PRRT4, OPN4, IPCEF1, IFNAR1, ZNF790, ZNF529, ZNF345, WFIKKN1, TMCC2, METTL26, SURF4, ZFP36, PLEKHG2, TMEM98,
ESPNL, ASGR1, PTPRU, ST3GAL4, CIC, TAS1R2, KRT23, SOX8, LMF1
